YME1L1 (Homo sapiens): relations recorded in curated interaction databases

YME1L1 interacts with ADCK1 (IntAct/BioGRID) [PMID 32707033]; ADCK2 (IntAct/BioGRID) [PMID 31617661]; AIFM1 (IntAct/BioGRID) [PMID 29568061, 34079125]; AK2 (IntAct/BioGRID) [PMID 31617661]; AKAP1 (BioGRID) [PMID 34079125]; AKTIP (BioGRID) [PMID 27512140]; AP4E1 (IntAct/BioGRID) [PMID 26496610]; APOO (BioGRID) [PMID 32877691]; APOOL (BioGRID) [PMID 27499296]; ARHGAP20 (BioGRID) [PMID 32203420]; ASIC2 (BioGRID) [PMID 33961781]; ATAD3A (IntAct) [PMID 22453275]; ATG16L1 (BioGRID) [PMID 30196744]; ATP2A3 (BioGRID) [PMID 33961781]; ATP5F1A (BioGRID) [PMID 26344197]; ATP5PB (BioGRID) [PMID 26344197]; B2M (IntAct) [PMID 28169297]; BCL11A (IntAct/BioGRID) [PMID 21988832]; BRD1 (BioGRID) [PMID 31753913]; BRD7 (BioGRID) [PMID 30940648]; CAD (BioGRID) [PMID 26344197]; CBR1 (IntAct/BioGRID) [PMID 31617661]; CCNF (BioGRID) [PMID 36114006]; CFTR (IntAct/BioGRID) [PMID 26618866, 36012204]; CHCHD10 (BioGRID) [PMID 27499296].
YME1L1 interacts with CHCHD3 (IntAct/BioGRID) [PMID 31617661]; CKMT1A (IntAct/BioGRID) [PMID 31617661]; CKMT1B (IntAct/BioGRID) [PMID 31617661]; CLPB (IntAct/BioGRID) [PMID 31617661]; COA7 (IntAct/BioGRID) [PMID 31617661]; COQ8A (IntAct/BioGRID) [PMID 32707033]; COQ8B (IntAct/BioGRID) [PMID 32707033]; COX14 (IntAct/BioGRID) [PMID 29568061]; COX15 (IntAct/BioGRID) [PMID 31617661, 32877691]; COX4I1 (IntAct/BioGRID) [PMID 29568061, 31617661, 34079125]; COX8A (BioGRID) [PMID 34079125]; CPOX (IntAct/BioGRID) [PMID 31617661]; CTDP1 (IntAct/BioGRID) [PMID 31240132]; CUL3 (BioGRID) [PMID 35563538]; CYCS (IntAct/BioGRID) [PMID 31617661]; DAP3 (BioGRID) [PMID 22939629]; DDRGK1 (BioGRID) [PMID 32807901]; DIABLO (BioGRID) [PMID 32877691]; DNAJB12 (BioGRID) [PMID 33957083]; DNAJB8 (BioGRID) [PMID 33957083]; DNAJC11 (IntAct/BioGRID) [PMID 31617661]; DNAJC15 (BioGRID) [PMID 33957083]; DNAJC19 (BioGRID) [PMID 33957083]; DNAJC25 (BioGRID) [PMID 33957083]; DOCK3 (BioGRID) [PMID 32203420].
YME1L1 interacts with DOCK5 (BioGRID) [PMID 32203420]; DUSP22 (BioGRID) [PMID 28675297]; DYRK4 (IntAct/BioGRID) [PMID 23602568]; E2F4 (BioGRID) [PMID 35253629]; EGLN3 (BioGRID) [PMID 26972000]; EIF2B5 (BioGRID) [PMID 33961781]; ELOVL1 (IntAct/BioGRID) [PMID 31617661]; EMC1 (BioGRID) [PMID 27342126]; ENDOG (IntAct/BioGRID) [PMID 31617661]; ESR1 (IntAct/BioGRID) [PMID 31527615, 33731348]; ESR2 (BioGRID) [PMID 29509190]; FBXW7 (BioGRID) [PMID 33658012]; FHIP2B (IntAct) [PMID 34882091]; FIS1 (BioGRID) [PMID 32877691]; FKBP8 (BioGRID) [PMID 22939629]; GEMIN7 (IntAct/BioGRID) [PMID 26496610]; GP9 (BioGRID) [PMID 33961781]; GRK6 (IntAct/BioGRID) [PMID 32707033]; HAX1 (IntAct/BioGRID) [PMID 31617661]; HCCS (IntAct/BioGRID) [PMID 31617661]; HIPK4 (IntAct/BioGRID) [PMID 23602568]; HSPB1 (BioGRID) [PMID 30669930]; HTRA2 (IntAct/BioGRID) [PMID 31617661]; IMMP1L (IntAct/BioGRID) [PMID 31617661]; IMMP2L (IntAct/BioGRID) [PMID 31617661].
YME1L1 interacts with IMMT (IntAct/BioGRID) [PMID 31617661]; INTU (IntAct/BioGRID) [PMID 27173435]; JUN (IntAct) [PMID 25609649]; KCNK1 (BioGRID) [PMID 33961781]; KIF14 (BioGRID) [PMID 31586073]; KIF20A (BioGRID) [PMID 31586073]; KPNA5 (IntAct) [PMID 25158218]; KRT10 (IntAct) [PMID 31617661]; KRT2 (IntAct) [PMID 31617661]; LACTB (IntAct/BioGRID) [PMID 31617661]; LIMK1 (IntAct/BioGRID) [PMID 32707033]; LIMK2 (IntAct/BioGRID) [PMID 32707033]; LMBR1L (BioGRID) [PMID 31073040]; LRRC61 (BioGRID) [PMID 33957083]; LRRK2 (IntAct) [PMID 24725412]; MAD2L2 (BioGRID) [PMID 30022168]; MAPK4 (IntAct/BioGRID) [PMID 32707033]; MIX23 (IntAct/BioGRID) [PMID 31617661]; MRPL58 (IntAct/BioGRID) [PMID 20186120]; MT-CO2 (BioGRID) [PMID 22262461]; MT-ND2 (BioGRID) [PMID 22262461]; MT-ND5 (BioGRID) [PMID 22262461]; MT-ND6 (BioGRID) [PMID 22262461]; MTX2 (IntAct/BioGRID) [PMID 31617661]; MYC (BioGRID) [PMID 29467282].
YME1L1 interacts with MYLK2 (IntAct/BioGRID) [PMID 32707033]; MYOG (IntAct/BioGRID) [PMID 21988832]; NAAA (BioGRID) [PMID 33961781]; NDUFA11 (IntAct/BioGRID) [PMID 24344204]; NDUFA13 (IntAct/BioGRID) [PMID 24344204]; NDUFA8 (IntAct/BioGRID) [PMID 31617661]; NDUFB6 (BioGRID) [PMID 22262461]; NEDD4L (BioGRID) [PMID 32811647]; NEK11 (IntAct/BioGRID) [PMID 32707033]; NEK8 (IntAct/BioGRID) [PMID 32707033]; NR3C1 (BioGRID) [PMID 31182584]; NTRK1 (IntAct/BioGRID) [PMID 25921289, 35384245]; OCIAD1 (BioGRID) [PMID 27499296, 32877691]; ODAD4 (IntAct/BioGRID) [PMID 28514442, 33961781]; OGT (BioGRID) [PMID 32994395]; OMA1 (IntAct/BioGRID) [PMID 31617661]; OPA1 (IntAct/BioGRID) [PMID 31617661, 32877691]; OPA3 (BioGRID) [PMID 27499296]; PARL (IntAct/BioGRID) [PMID 31617661]; PBXIP1 (BioGRID) [PMID 33961781]; PDK4 (IntAct/BioGRID) [PMID 32707033]; PDP2 (IntAct/BioGRID) [PMID 27880917]; PEX19 (BioGRID) [PMID 33961781]; PHB2 (BioGRID) [PMID 34079125]; PHKG2 (IntAct/BioGRID) [PMID 23455922].
YME1L1 interacts with PKN3 (IntAct/BioGRID) [PMID 32707033]; PLD3 (IntAct/BioGRID) [PMID 31617661]; PLEKHA4 (BioGRID) [PMID 31091453]; PLEKHG4 (IntAct/BioGRID) [PMID 32203420]; PPP1R15A (IntAct) [PMID 29109149]; PPP4C (IntAct/BioGRID) [PMID 26496610]; PRKN (BioGRID) [PMID 35509820]; PSEN1 (BioGRID/HPRD) [PMID 12214059]; PSMG1 (IntAct) [PMID 35914814]; RAB7A (BioGRID) [PMID 34432599]; RAC1 (IntAct/BioGRID) [PMID 31617661]; RANBP6 (BioGRID) [PMID 33961781]; RECQL4 (BioGRID) [PMID 29229926]; RIPK4 (IntAct/BioGRID) [PMID 26972000]; RITA1 (BioGRID) [PMID 35701858]; RNF43 (BioGRID) [PMID 35676246]; RUFY1 (BioGRID) [PMID 36282215]; SAMM50 (IntAct/BioGRID) [PMID 31617661]; SCO1 (IntAct/BioGRID) [PMID 29568061]; SEC63 (BioGRID) [PMID 33957083]; SFXN1 (IntAct/BioGRID) [PMID 29568061, 34079125]; SLC25A12 (IntAct/BioGRID) [PMID 31617661, 32877691]; SLC25A51 (BioGRID) [PMID 32877691]; SLC39A4 (BioGRID) [PMID 33961781]; SMARCB1 (IntAct/BioGRID) [PMID 30108113, 34591612].
YME1L1 interacts with SPRTN (BioGRID) [PMID 33567341]; SQSTM1 (IntAct) [PMID 20562859]; SSBP1 (BioGRID) [PMID 22939629]; STK32C (IntAct/BioGRID) [PMID 32707033]; STK33 (IntAct/BioGRID) [PMID 32707033]; SURF1 (BioGRID) [PMID 32877691]; TAF1 (BIND) [PMID 12808131]; TBC1D9 (IntAct/BioGRID) [PMID 26496610]; TEPSIN (IntAct/BioGRID) [PMID 26496610]; TIMM13 (IntAct/BioGRID) [PMID 31617661]; TIMM29 (BioGRID) [PMID 32877691]; TIMMDC1 (IntAct/BioGRID) [PMID 24344204]; TIPARP (BioGRID) [PMID 35439318]; TMEM63B (IntAct/BioGRID) [PMID 26496610]; TMEM70 (BioGRID) [PMID 32877691]; TOMM70 (IntAct/BioGRID) [PMID 31617661]; TRIM28 (BioGRID) [PMID 29955894]; TRIM67 (BioGRID) [PMID 36215168]; TUBA1A (IntAct/BioGRID) [PMID 29568061]; TYROBP (BioGRID) [PMID 33961781]; UBE2O (BioGRID) [PMID 34921745, 36273042]; UNK (BioGRID) [PMID 25737280]; USP30 (IntAct/BioGRID) [PMID 31617661]; VDAC3 (BioGRID) [PMID 22939629]; ZRANB1 (BioGRID) [PMID 33853758, 35944360].